# Membrane Raft Organization (GO:0031579)

Organism: Homo sapiens
Source: Enrichr library GO Biological Process 2026
Set type: genes annotated to a Gene Ontology biological process
Resource: http://www.geneontology.org/

Genes (17):
- ABCA7 (ATP binding cassette subfamily A member 7)
- ANXA2 (annexin A2)
- CAV3 (caveolin 3)
- CLN3 (CLN3 lysosomal/endosomal transmembrane protein, battenin)
- COLEC12 (collectin subfamily member 12)
- EMP2 (epithelial membrane protein 2)
- FA2H (fatty acid 2-hydroxylase)
- FLOT1 (flotillin 1)
- LAT (linker for activation of T cells)
- LRCH4 (leucine rich repeats and calponin homology domain containing 4)
- MYADM (myeloid associated differentiation marker)
- NAXE (NAD(P)HX epimerase)
- NPC1 (NPC intracellular cholesterol transporter 1)
- PPT1 (palmitoyl-protein thioesterase 1)
- RFTN1 (raftlin, lipid raft linker 1)
- S100A10 (S100 calcium binding protein A10)
- YJEFN3 (YjeF N-terminal domain containing 3)
